KEA Substrates of Kinases
Organism: Homo sapiens
Source: Harmonizome
Protein substrates of kinases from published low-throughput and high-throughput phosphoproteomics studies

TAOK1: MAP2K3, MARK1
  TAO kinase 1.  (NCBI Entrez Gene Database, 57551)
CAMK1G: ACACA, CAMK1, EIF4G3, EP300
  calcium/calmodulin-dependent protein kinase IG. This gene encodes a protein similar to calcium/calmodulin dependent protein kinase, however, its exact function is not known. [provided by RefSeq, Jul 2008] (NCBI Entrez Gene Database, 57172)
TNIK: TCF7L2, TNIK
  TRAF2 and NCK interacting kinase. Germinal center kinases (GCKs), such as TNIK, are characterized by an N-terminal kinase domain and a C-terminal GCK domain that serves a regulatory function (Fu et al., 1999 [PubMed 10521462]).[supplied by OMIM, Mar 2008] (NCBI Entrez Gene Database, 23043)
CDK17: CDK17, YWHAZ
  cyclin-dependent kinase 17. The protein encoded by this gene belongs to the cdc2/cdkx subfamily of the ser/thr family of protein kinases. It has similarity to a rat protein that is thought to play a role in terminally differentiated neurons. Alternatively spliced transcript variants encoding different isoforms have been found. [provided by RefSeq, Jul 2010] (NCBI Entrez Gene Database, 5128)
WEE2: CDK1
  WEE1 homolog 2 (S. pombe).  (NCBI Entrez Gene Database, 494551)
SNRK: HSPA1A
  SNF related kinase. SNRK is a member of the sucrose nonfermenting (SNF)-related kinase family of serine/threonine kinases (Kertesz et al., 2002 [PubMed 12234663]).[supplied by OMIM, Apr 2009] (NCBI Entrez Gene Database, 54861)
KSR2: MAP2K1, MAPK1, MAPK3, RAF1
  kinase suppressor of ras 2.  (NCBI Entrez Gene Database, 283455)
NEK4: NEK4
  NIMA-related kinase 4.  (NCBI Entrez Gene Database, 6787)
TAOK2: ELK1, MAP2K3, MAP2K6
  TAO kinase 2. This gene encodes a serine/threonine protein kinase that is involved in many different processes, including, cell signaling, microtubule organization and stability, and apoptosis. Alternatively spliced transcript variants encoding different isoforms have been described for this gene. [provided by RefSeq, Oct 2011] (NCBI Entrez Gene Database, 9344)
FLT4: FLT4, PTK2, SHC1
  fms-related tyrosine kinase 4. This gene encodes a tyrosine kinase receptor for vascular endothelial growth factors C and D. The protein is thought to be involved in lymphangiogenesis and maintenance of the lymphatic endothelium. Mutations in this gene cause hereditary lymphedema type IA. [provided by RefSeq, Jul 2008] (NCBI Entrez Gene Database, 2324)
SIK1: CRTC2, IRS1, SREBF1, YWHAZ
  salt-inducible kinase 1.  (NCBI Entrez Gene Database, 150094)
FAM20C: FGF23
  family with sequence similarity 20, member C. This gene encodes a member of the family of secreted protein kinases. The encoded protein binds calcium and phosphorylates proteins involved in bone mineralization. Mutations in this gene are associated with the autosomal recessive disorder Raine syndrome. [provided by RefSeq, Apr 2014] (NCBI Entrez Gene Database, 56975)
TTBK1: MAPT, TUBB, TUBB2A
  tau tubulin kinase 1.  (NCBI Entrez Gene Database, 84630)
PNCK: EIF4G3, HSP90AA1, HSP90AB1
  pregnancy up-regulated nonubiquitous CaM kinase. PNCK is a member of the calcium/calmodulin-dependent protein kinase family of protein serine/threonine kinases (see CAMK1; MIM 604998) (Gardner et al., 2000 [PubMed 10673339]).[supplied by OMIM, Mar 2008] (NCBI Entrez Gene Database, 139728)
MAPK15: JUN, MAPK15
  mitogen-activated protein kinase 15.  (NCBI Entrez Gene Database, 225689)
IRAK2: IRAK1, PELI1, PELI2, PELI3
  interleukin-1 receptor-associated kinase 2. IRAK2 encodes the interleukin-1 receptor-associated kinase 2, one of two putative serine/threonine kinases that become associated with the interleukin-1 receptor (IL1R) upon stimulation. IRAK2 is reported to participate in the IL1-induced upregulation of NF-kappaB. [provided by RefSeq, Jul 2008] (NCBI Entrez Gene Database, 3656)
MAP3K9: MAP3K9
  mitogen-activated protein kinase kinase kinase 9.  (NCBI Entrez Gene Database, 4293)
TP53RK: TP53
  TP53 regulating kinase.  (NCBI Entrez Gene Database, 112858)
CDK12: CDK12, POLR2A
  cyclin-dependent kinase 12.  (NCBI Entrez Gene Database, 51755)
STK38L: NUAK1, RAB3IP, STK24, STK38L
  serine/threonine kinase 38 like.  (NCBI Entrez Gene Database, 23012)
SIK2: CDK5R1, CEP250, CRTC2, IRS1
  salt-inducible kinase 2.  (NCBI Entrez Gene Database, 23235)
GTF2F1: GTF2F1, RARG
  general transcription factor IIF, polypeptide 1, 74kDa.  (NCBI Entrez Gene Database, 2962)
SIK3: CRTC2, YWHAZ
  SIK family kinase 3.  (NCBI Entrez Gene Database, 23387)
STK17A: TP53
  serine/threonine kinase 17a. This gene is a member of the DAP kinase-related apoptosis-inducing protein kinase family and encodes an autophosphorylated nuclear protein with a protein kinase domain. The protein has apoptosis-inducing activity. [provided by RefSeq, Jul 2008] (NCBI Entrez Gene Database, 9263)
PKDCC: PKDCC
  protein kinase domain containing, cytoplasmic.  (NCBI Entrez Gene Database, 91461)
MAST3: PTEN
  microtubule associated serine/threonine kinase 3.  (NCBI Entrez Gene Database, 23031)
PINK1: PRKN, PINK1, RHOT1
  PTEN induced putative kinase 1. This gene encodes a serine/threonine protein kinase that localizes to mitochondria. It is thought to protect cells from stress-induced mitochondrial dysfunction. Mutations in this gene cause one form of autosomal recessive early-onset Parkinson disease. [provided by RefSeq, Jul 2008] (NCBI Entrez Gene Database, 65018)
GSG2: H3C1
  germ cell associated 2 (haspin).  (NCBI Entrez Gene Database, 83903)
MAST2: CDHR2, SLC9A3
  microtubule associated serine/threonine kinase 2.  (NCBI Entrez Gene Database, 23139)
SLK: PXN
  STE20-like kinase.  (NCBI Entrez Gene Database, 9748)
